pancreatic hypoplasia-diabetes-congenital heart disease syndrome
Caenorhabditis elegans, Alliance of Genome Resources disease annotations

A syndrome characterized by partial pancreatic agenesis, diabetes mellitus, and heart anomalies that has material basis in heterozygous mutation in GATA6 on chromosome 18q11.2.

Identifier: DOID:0111733
Synonyms: congenital pancreatic hypoplasia with diabetes mellitus and congenital heart disease; GATA6-RELATED CONGENITAL HEART DISEASE WITH OR WITHOUT PANCREATIC AGENESIS OR NEONATAL DIABETES; HDCA; heart defects, congenital, and other congenital anomalies; PACHD; pancreatic agenesis and congenital heart defects
Parent terms: is a autosomal dominant disease; is a pancreatic agenesis; is a congenital heart disease; is a syndrome; is a diabetes mellitus
Evidence codes: IEA electronic annotation

Associated genes (1):
- elt-1 (GATA-type domain-containing protein;Transcription factor elt-1): implicated via orthology, IEA based on GATA6 (Hsa)
